# Klf6 (Kruppel-like transcription factor 6)

Organism: Mus musculus
Source: DoRothEA
Confidence scale: A (highest, curated) to E (lowest, predicted from motifs or co-expression)

Confidence C, negative mode of regulation (1):
Mmp9

Confidence C, positive mode of regulation (49):
Actn1 Anxa2 Areg Arid5b Asap1 Atf3 Cdh1 Clip2 Ctnnbip1 Dapk2 Dusp10 Ehd1 Eps8 Errfi1 Ets1 Ets2 Ier5 Igf1r Irf1 Itgb1 Ldlr Lhfpl2 Lmna Lrrfip1 Ltbp4
Ltc4s Macf1 Msi2 Myh9 Nedd9 Nos2 Plec Ptp4a1 Rbck1 Rnd3 Septin9 Sh3bp2 Sh3bp4 Sh3rf1 Srebf1 Tacc1 Tecr Tspan14 Vmp1 Wfs1 Wwtr1 Xxylt1 Zfp36l1 Zfp36l2
